Organism: Homo sapiens
Source: ChEA3 tissue library, endocrine glands
Content: genes co-expressed with the factor in samples of this tissue

Co-expressed genes (300):
OR7E8P MED15P5 NHERF4 PRAMENP TBC1D3P3 GOT2P5 RPL5P31 CYCSP53 DNM1P50 IGLVIV-64 RPL17P45 OR7H2P RP11-583F24.5 MTCO3P20 DNM1P24 AC009947.5 HMGN2P16 CTD-3187F8.7 OR4F6 ARL5AP2 CTD-2008P7.7 RP11-142I2.1 AC011513.3 RAC1P6 OR4C49P
OR5BC1P MED15P3 RP11-349A22.2 RP11-427G18.1 RP13-539F13.2 RP11-341B24.3 SUMO2P2 OR1N1 RP11-496I2.4 TUBA3GP TMEM225 RPL26P3 NEUROD6 OR5M2P PASD1 NFU1P1 AP000403.3 RP11-167N4.5 KRTAP5-3 GJA8 RP4-614C10.4 SBK2 MMD2 RP11-424E7.6 AC066692.3
DPPA3P1 CLUHP8 AC007204.3 AMYP1 RP11-78E6.1 PRAMEF13 FUCA1P1 RP11-260A9.1 OR6C66P OR5H15 GAPDHP47 KHDC1L CTB-31N19.2 C18orf63 ICE2P2 ACOD1 OR10J1 RP11-615I2.3 MCHR1 CPNE6 KRT18P45 NBPF13P OR13C1P LRRC74A OR52Y1P
HNRNPA1P19 MIPEPP2 OR4A6P OR51A1P MTCO2P20 RP11-321E2.7 AC144838.2 RP5-1119A7.11 RP11-697E2.9 RPL7AP25 IGHV3-75 EQTN LCN1 FAM170A RP11-515C16.1 RP11-640M9.4 IGLV3-12 RP11-321E2.9 OR7E110P RP11-321E2.8 HNRNPKP1 RP11-536C10.20 RPS26P43 USP17L3 IGKV1OR9-2
IRX4 USP17L18 RPS23P2 ZDHHC20P1 ARL6IP1P1 NKX6-3 RP11-430K21.2 AC090505.5 DNM1P32 TRGV8 HNRNPA1P60 NPM1P11 RP11-402P6.13 RP11-14J16.1 AC064853.3 IGKV1OR2-1 CYP26C1 RP11-545G3.2 GUCA1A LCN8 CH17-164J11.1 KHSRPP1 OR1H1P EN1 NOBOX
AC073135.4 OR10J3 B3GAT3P1 SYCE3 RP11-479F13.1 RP11-810P12.1 FAM86LP PRAMEF14 BTNL3 GPR179 FADS2B IGLV4-3 RPL29P30 IL17REL USP17L1 IGKV1D-33 MYO5BP1 ATP5MC1P8 MARK2P9 RP11-119H12.3 SLC25A6P3 WIZP1 RP13-254B10.1 CTC-559E9.12 DMRTC1
C8A RP11-428J1.2 COX6CP16 RP11-388M20.7 ADAMTS8 RPL36AP45 CCNB2P1 CTD-2266L18.1 OR13D3P THAP12P4 AL121578.7 OLIG3 RP11-411B10.5 HMGB3P21 AC004893.10 CTB-167G5.3 FAM197Y7 RP11-686G8.1 IGKV1OR10-1 C5orf58 IGLL1 KRT17P5 APOC4-APOC2 KCNK16 USP17L17
SPHKAP USP17L15 ALG1L13P TREML3P OR6C74 IGLL3P MRGPRX3 SCDP1 RP11-551L14.7 SLC4A1APP1 HNRNPA1P57 UBQLNL CREB3L3 C9orf50 TMEM132C CCL4L2 DMRTA2 OR13D1 PMS2P6 NEFHP1 DUX4L18 RP11-411B10.4 RP11-401E5.2 NODAL ZSWIM3
RPL6P12 CPA1 SPDYE7P CDC27P1 RP11-529J17.3 CCL25 HPX DPPA3P2 RP11-1099M24.8 GPRC5D RP11-490K7.4 FNDC8 KRT73 SPATA31F3 AANAT PROKR1 RXFP3 DUX4L26 AC130360.7 KLK8 PHB1P20 RP11-153M7.1 HLA-DRB6 CLCN1 SLC13A2
VSIG10L UBE2L4 DNAH8 RP11-295P22.2 WBP1LP2 CT476828.21 CT476828.5 PPIAL4F SAMM50P1 CT476828.20 RP11-17M15.2 SRMP2 ACR CH17-53B9.2 RP11-33A14.3 RP11-315D13.1 GRK6P1 LLNLR-304A6.2 FAM166AP7 CHRNB2 FAM197Y8 AGXT2 USP41P PCDHGA4 CTAGE11P
NR2E3 ELOCP31 ZNF33BP1 CIMIP5 CPNE9 KCNH1 RUFY4 KRTAP5-4 RP11-111F5.2 SCN5A HMGB3P20 AF277315.13 PM20D1 PRICKLE3 ABC13-47488600E17.1 PDZD9 KRTAP10-11 XXBAC-BPG111L9.8 RP11-154P18.2 KRT17P7 RP11-536P16.5 CNTN2 RPS5P7 RP11-402P6.12 RP11-62G11.1
KIF25 ZNF812P MICOS10P3 DUSP13B DUX4L17 PPIAP19 NUTM2F CCKBR FUT3 CA7 USP17L20 TMEM187 NBEAP3 SLC47A1P1 TECTB PSG10P NBPF17P UNC119 CCDC74A HMGB1P46 GLYCTK RP11-552F3.12 THAP10 AGRP PMFBP1

Transcription factor: POU4F2 (POU class 4 homeobox 2)
